Autosomal recessive cerebellar ataxia-epilepsy-intellectual disability syndrome due to RUBCN deficiency
Homo sapiens, Orphanet rare diseases and associated genes

An extremely rare, autosomal recessive, hereditary cerebellar ataxia disorder characterized by early onset of progressive, mild to moderate gait and limb ataxia, moderate to severe dysarthria, and nystagmus or saccadic pursuit, frequently associated with epilepsy, moderate intellectual disability, delayed speech acquisition, and hyporeflexia in the upper extremities. Hyperreflexia in the lower extremities may also be associated.

Identifier: ORPHA:404499
Parent terms: is a Autosomal recessive cerebellar ataxia-epilepsy-intellectual disability syndrome

Associated genes (1):
- RUBCN (rubicon autophagy regulator): disease-causing germline mutation(s), PMID:23728897
